Organism: Homo sapiens
Source: Harmonizome dataset GWASdb SNP-Phenotype Associations
Set type: phenotype
Association: gene-phenotype associations by manual GWAS curation
Measurement: genetic association by data aggregation from genome-wide association and other genetic association studies

Genes (84):
FGFR2, CHRNA3, KITLG, MSMB, SMAD7, CDK10, HYKK, ALDH2, ADH1B, ITGA6, IRF4, IKZF1, ARID5B, HNF1B, BARD1, TERT, PIGU, PDLIM5, CDKN2B-AS1, CASC15, TYR, BAK1, GABBR1, RTEL1, PADI6,
APOM, POLR1HASP, CLPTM1L, ACOXL, PSCA, NR5A2, EEFSEC, SLC22A3, SP140, POU2AF3, EMBP1, LMTK2, PLA2G6, FARP2, TNFRSF19, LSP1, PRKD2, RHPN2, EHBP1, PHLDB1, MECOM, CDH1, THADA, RNF146, ITGA9,
MAP1LC3B2, COL1A1, CTBP2, RAD51B, MT1A, CEBPE, ZNF230, MTAP, TNRC6B, TGM5, ACTA2, LINC00299, EIPR1, JAZF1, CTDSPL, UCK2, RYR2, ABCC4, PKHD1, RBMS3, KCNE4, HAPLN1, CPEB1, ST6GALNAC3, SDCCAG8,
KCNMB2, FBN1, GRIK1, SPATA22, IL1RAP, HCN1, PARD3, CEMIP, HLA-F

Set: abnormality of the pharynx
An anomaly of the pharynx, i.e., of the tubular structure extending from the base of the skull superiorly to the esophageal inlet inferiorly. (Human Phenotype Ontology, HP_0000600)
Link: http://jjwanglab.org/gwasdb/gwasdb2/gwasdb2/go_trait/HP:0000600
